# tyrosine transport

Organism: Gallus gallus
Source: Gene Ontology annotations
Aspect: biological process
Evidence codes: IEA electronic annotation

The directed movement of tyrosine, 2-amino-3-(4-hydroxyphenyl)propanoic acid, into, out of or within a cell, or between cells, by means of some agent such as a transporter or pore.

Genes annotated directly: involved in, IEA (4):
SLC16A10, SLC16A2, SLC7A5, SLCO3A1

Identifier: GO:0015828
Parent terms: is a aromatic amino acid transport; is a L-amino acid transport
